Disease: Rolandic epilepsy-paroxysmal exercise-induced dystonia-writer's cramp syndrome
Species: Mus musculus
Database: Alliance of Genome Resources disease annotations
Description: An infancy electroclinical syndrome characterized by onset of focal seizures in infancy and exercise-induced dystonia in childhood that has material basis in homozygous or compound heterozygous mutation in the TBC1D24 gene on chromosome 16p13.3.
Identifier: DOID:0111645
Synonyms: EPRPDC; RE-PED-WC; Rolandic epilepsy, with paroxysmal exercise-induced dystonia and writer's cramp; Rolandic-type focal motor epilepsy and exercise-induced dystonia
Parent terms: is a infancy electroclinical syndrome; is a autosomal recessive disease; is a benign epilepsy with centrotemporal spikes; is a dystonia
Evidence codes: IEA electronic annotation

Associated genes (1):
- Tbc1d24 (TBC1 domain family, member 24): implicated via orthology, IEA based on TBC1D24 (Hsa), sky (Dme)
